Gene set: spinal cord motor neuron differentiation (GO:0021522)
Species: Danio rerio
Database: FishEnrichr library GO Biological Process GeneRIF Predicted zscore
Set type: genes predicted for the term from their co-expression with genes already linked to it

Genes (55):
abcc6a ahctf1 anln apc ascl1b aspm aurka bmb bmp3 brca2 buc ca15b ccnb1 ccnb2 clstn1 cntn1b cyp11a1.1 dld dnmt1 dtl egf entpd5a fez1 hmmr hspa5
igfbp3 irag2 jmjd6 kif1b llgl1 lmo7b micall2a micall2b mid1ip1l mylipa ncapd2 ncaph neurog1 nsfa nusap1 odad3 pak1 pik3c2b plk1 rasl11b sass6 shha shhb slc16a3b slc25a25a
snap25a sox11b sox19b tnpo2a top2a
